Organism: Mus musculus
Source: Rat Genome Database disease ontology annotations
Evidence codes: IAGP association of genotype and phenotype; ISO sequence orthology

Genes annotated directly (1):
- Rab39b (RAB39B, member RAS oncogene family): IAGP from MouseDO; ISO from CTD; ISO from OMIM; 1 more

Disease: non-syndromic X-linked intellectual disability 72
A non-syndromic X-linked intellectual disability that has material basis in hemizygous mutation in the RAB39B gene on chromosome Xq28.
Identifier: DOID:0112059
Synonyms: INTELLECTUAL DISABILITY, X-LINKED 72; MRX72; XLID72; X-linked intellectual developmental disorder 72; X-linked mental retardation 72
Parent terms: is a non-syndromic X-linked intellectual disability; is a X-linked recessive disease
